Organism: Homo sapiens
Source: Gene Ontology annotations
Aspect: cellular component
Evidence codes: IBA biological aspect of ancestor; IDA direct assay; IEA electronic annotation; IPI physical interaction; ISS sequence or structural similarity; NAS non-traceable author statement; TAS traceable author statement

Genes annotated directly (12):
- DYRK1A (dual specificity tyrosine phosphorylation regulated kinase 1A): colocalizes with, IPI with NEFH PMID:24327345
- NRP1 (neuropilin 1): located in, IEA
- NEFM: located in, TAS PMID:3608989
- CLDN11 (claudin 11): located in, IDA (part of neuron) PMID:30734065
- DMD (dystrophin): located in, IEA
- LDLRAP1 (low density lipoprotein receptor adaptor protein 1): located in, IEA; ISS PMID:17727637
- HTR2A (5-hydroxytryptamine receptor 2A): located in, IEA
- DLGAP2 (DLG associated protein 2): located in, NAS PMID:10759891
- NEFH: is active in, IBA | located in, NAS PMID:3138108; NAS PMID:9313898; IEA
- NEFL: located in, IDA PMID:15857389; IEA
- INA (internexin neuronal intermediate filament protein alpha): located in, TAS PMID:7769995; IEA
- SHANK2 (SH3 and multiple ankyrin repeat domains 2): colocalizes with, ISS

GO term: neurofilament
A type of intermediate filament found in the core of neuronal axons. Neurofilaments are heteropolymers composed of three type IV polypeptides: NF-L, NF-M, and NF-H (for low, middle, and high molecular weight). Neurofilaments are responsible for the radial growth of an axon and determine axonal diameter.
Identifier: GO:0005883
Synonyms: type IV intermediate filament
Parent terms: is a intermediate filament; part of cytoplasm
